Organism: Homo sapiens
Source: Gene Ontology annotations
Aspect: molecular function
Evidence codes: IBA biological aspect of ancestor; IDA direct assay; IEA electronic annotation; NAS non-traceable author statement; TAS traceable author statement

Genes annotated directly (7):
- P2RX6 (purinergic receptor P2X 6): enables, NAS PMID:12088286; IEA; IBA
- P2RX1 (purinergic receptor P2X 1): enables, IDA PMID:8961184; TAS PMID:9565569; IEA; IBA
- P2RX3 (purinergic receptor P2X 3): enables, IDA PMID:10440098; NAS PMID:17895406; IDA PMID:27626375; TAS PMID:9221902; 2 more
- P2RX7 (purinergic receptor P2X 7): enables, IDA PMID:17483156; IDA PMID:9038151; IEA; IBA
- P2RX4 (purinergic receptor P2X 4): enables, IDA PMID:10515189; IDA PMID:9016352; IEA; IBA
- P2RX2 (purinergic receptor P2X 2): enables, NAS PMID:17895406; IDA PMID:23345450; IEA; IBA
- P2RX5 (purinergic receptor P2X 5): enables, NAS PMID:17895406; IEA; IBA

GO term: extracellularly ATP-gated monoatomic cation channel activity
Enables the transmembrane transfer of a monoatomic cation by a channel that opens when ATP is bound by the channel complex or one of its constituent parts on the extracellular side of the plasma membrane.
Identifier: GO:0004931
Parent terms: is a excitatory extracellular ligand-gated monoatomic ion channel activity; is a ATP-gated ion channel activity; is a ligand-gated monoatomic cation channel activity
